HP_POOR_HEAD_CONTROL
Homo sapiens, MSigDB 2026.2.Hs, Human Phenotype Ontology

Poor head control. Difficulty to maintain correct position of the head while standing or sitting. Infant head lag is observed when the head seems to flop around or lags posteriorly behind the trunk. Several articles have maintained that head lag should be absent by age 3 to 4 months. [https://orcid.org/0000-0002-0736-9199, PMID:33620859]

Exact source: HP:0002421

Members (251):
AARS1, ACTA1, ACTL6B, ADCY5, ADNP, AHCY, AHDC1, ALG13, ALG14, ALG2, AP3B2, AP3D1, ARX, ASPA, ATP1A2, ATP1A3, ATP6V1A, ATP7A, BOLA3, CACNA1A, CACNA1B, CACNA1E, CACNA1G, CACNA2D1, CAMK2B,
CAMLG, CASK, CDK19, CDKL5, CELF2, CHRNB1, CHRND, CLP1, CLTC, CNKSR2, COG8, COL13A1, COL4A2, COLQ, COX18, COX4I1, CPLX1, CYFIP2, DAG1, DAGLA, DALRD3, DDC, DEPDC5, DHDDS, DHFR,
DHX16, DMXL2, DNM1, DPAGT1, DPM2, EARS2, EBF3, EEF1A2, ELFN1, ELP2, ESAM, EXOSC3, EXOSC9, FARS2, FBXL4, FBXO28, FDXR, FGF12, FH, FHL1, FKBP14, FKRP, FOXG1, FOXRED1, FZR1,
GABBR2, GABRA2, GABRA5, GABRB2, GABRG2, GALC, GEMIN4, GFM2, GFPT1, GJC2, GM2A, GMPPB, GNAO1, GNB5, GNPTAB, GPHN, GRIN1, GRIN2A, GRIN2D, GRM7, GTPBP2, HACD1, HCN1, HEXA, HIVEP2,
HPRT1, HSD17B10, HSPD1, IFIH1, IFT140, INPP4A, INPP5E, IREB2, ITGA7, ITPR1, KCNA1, KCNA2, KCNB1, KCNC2, KCNH5, LAMB2, LGI1, LGI4, LMNA, LYRM4, MAN2B2, MAP3K20, MDGA2, MDH2, MED16,
MEGF10, MFSD2A, MICOS13, MPZ, MRPS25, MT-ND1, MT-ND2, MT-ND3, MYH7, MYL2, MYPN, NACC1, NADK2, NDE1, NDUFA1, NDUFA10, NDUFA11, NDUFA13, NDUFA6, NDUFA8, NDUFA9, NDUFAF1, NDUFAF2, NDUFAF3, NDUFAF4,
NDUFAF5, NDUFAF8, NDUFB10, NDUFB11, NDUFB3, NDUFB9, NDUFS1, NDUFS2, NDUFS3, NDUFS4, NDUFS6, NDUFS7, NDUFS8, NDUFV1, NDUFV2, NECAP1, NEUROD2, NGLY1, NONO, NTRK2, NUBPL, NUS1, OPA1, OSTM1, PACS2,
PAFAH1B1, PARS2, PCLO, PET100, PHACTR1, PIEZO2, PIGA, PIGF, PIGP, PIGQ, PLP1, PMPCB, PNKP, PNPT1, POLR1A, POMK, PPP3CA, PSAP, PTS, RALGAPA1, RARS1, RARS2, RBSN, RHOBTB2, RNU2-2,
SCN1A, SCN1B, SCN2A, SCN3A, SCN8A, SDHA, SDHAF1, SDHB, SDHD, SELENON, SIK1, SLC13A5, SLC16A2, SLC18A2, SLC1A2, SLC25A12, SLC25A22, SLC32A1, SLC35A2, SLC38A3, SLC39A8, SLC5A6, SMN1, SNAP29, SPOUT1,
SPTBN2, SPTBN4, SUCLG1, SYNGAP1, SYNJ1, SZT2, TIMMDC1, TMEM126B, TMEM63A, TNNT1, TPM2, TPM3, TRAK1, TREX1, TRIM8, TRIP4, TTN, UBA5, UFC1, UFSP2, VAMP1, VARS1, VPS50, WARS2, YWHAG,
ZNF526
